Organism: Homo sapiens
Source: Enrichr library Rummagene transcription factors
Set type: gene sets mined from supplementary tables of open-access papers
Resource: https://rummagene.com/

Genes (852):
AASDHPPT, ABHD10, ABHD5, ACER3, ACTA2, ADAM19, ADAM9, ADAMTS4, ADAMTS7, ADAMTSL1, ADGRA3, ADGRD1, ADGRL1, ADM2, ADRA1D, ADRA2A, ADRA2C, AGFG1, AHNAK, AHNAK2, AK4, AK4P3, ALCAM, ALDH18A1, ALDH1A3,
ALDH1B1, ALDH1L2, ALG8, AMIGO2, ANKRD29, ANLN, ANP32E, AP4E1, AP5Z1, API5, APLP2, APOL6, ARL3, ARL5A, ARL6IP1, ARMCX3, ARNT2, ARPC5, ARPP19, ASF1A, ASF1B, ASNS, ASPH, ASPHD1, ASPM,
ATG16L2, ATG2A, ATP10A, ATP11A, ATP2B4, AURKB, BACE1, BAHD1, BAZ1A, BBS9, BCAP29, BCAS3, BCAT1, BCL2L2, BEX3, BIRC5, BMI1, BMP1, BPGM, BRIP1, BTBD19, BTBD9, BTF3L4, BTG2, BUB1,
BUB3, BUD13, C1D, C1QTNF5, C2, CABLES1, CACNA2D1, CARD9, CASP3, CBS, CBX1, CBX3, CBX7, CCDC136, CCDC47, CCDC8, CCNA2, CCNB1, CCNB2, CCNYL1, CCNYL2, CCNYL3, CD2AP, CD74, CDC20,
CDC23, CDC42EP3, CDC50A, CDCA3, CDK2, CDKN2A, CDKN2B, CDKN2C, CEACAM1, CEACAM21, CEACAM5, CEACAM6, CEACAM7, CEBPD, CEBPG, CEMIP, CEP295NL, CEP55, CES4A, CFDP1, CGNL1, CHAC1, CHD1L, CHIC1, CHM,
CHN1, CHST15, CISD2, CKB, CKLF, CLDND1, CLINT1, CLSPN, CMBL, CMTM4, CNN2, CNPY4, COG6, COL11A1, COL12A1, COL1A1, COL3A1, COL4A1, COL4A2, COL5A1, COL5A3, COL6A1, COL6A3, COL8A1, COMMD3-BMI1,
COMP, COTL1, COX4I1, COX6B1, CPA4, CPED1, CPZ, CRLS1, CRMP1, CRYAB, CSF1, CSRP1, CSRP2, CSTPP1, CTBS, CTHRC1, CTSD, CTSF, CXCL5, CXCL6, CYB561A3, CYBRD1, DAP, DCBLD1, DCK,
DCLK1, DCLK2, DCUN1D5, DDIT4, DEGS1, DEPDC1, DEPDC7, DERL1, DGCR6, DGCR6L, DHFR, DHFR2, DHRS2, DIAPH3, DIO2, DLG1, DLGAP5, DNAH1, DNAJC15, DNAJC25, DNAJC25-GNG10, DNASE1, DNASE1L1, DONSON, DPF1,
DPH3, DPH3P1, DPYSL2, DTD2, DTX4, DUSP22, DYRK2, DZIP1L, ECE1, ECHDC3, EDEM2, EFCAB14, EGFL7, EIF2AK2, EIF2D, EIF2S3, EIF2S3B, EIF3J, EIF4EBP1, ELF2, ELN, EMB, ENO1, ENO2, ENTPD5,
EOGT, EPG5, EPRS1, EPSTI1, ERO1A, ETFA, EVA1A, F10, F3, FAM131A, FAM168A, FAM180A, FAM20C, FANCC, FAP, FARSB, FBXO21, FERMT2, FGFR1OP2, FGFRL1, FIBIN, FIG4, FKBP14, FLNC, FN3KRP,
FOSL1, FOXC1, FOXM1, FRMD6, FTO, FYCO1, FYTTD1, GAB2, GAB4, GAD1, GALNS, GALNT11, GALNT15, GALNT7, GARS1, GASK1B, GBA1, GBP1, GBP2, GBP3, GCAT, GDF11, GFRA1, GGCT, GHDC,
GIGYF1, GLMP, GMCL1, GMCL2, GMFB, GNB4, GNE, GNG10, GNG12, GNG2, GNPDA1, GNPNAT1, GNS, GOLGA7, GOLM2, GOLT1B, GOPC, GORASP1, GPBP1L1, GPC1, GPR176, GPR180, GPRIN1, GPX8, GRAMD1B,
GRIP2, GRK5, GRN, GTSE1, H1-2, H2BC11, H3-3A, H3-5, H6PD, HABP4, HAPLN3, HAS2, HBS1L, HDAC5, HDGFL3, HDHD2, HEG1, HEPH, HIBCH, HIF1A, HINT2, HIPK2, HMGB1, HMGB2, HMGN1,
HMGN2, HMMR, HNRNPD, HOXA11, HPRT1, HRNR, HS2ST1, HSBP1, HSPA1B, HSPA2, IER3, IER3IP1, IFITM2, IFITM3, IFNGR2, IGDCC4, IGF2R, IGFBP3, IKBIP, IL13RA2, IL6, IL7R, ILF2, INHBA, INHBB,
INPP5A, INSYN1, IQSEC1, ITGA1, ITGA3, ITGB2, ITGB3BP, JADE2, JAM2, JMJD7-PLA2G4B, KANK4, KAZN, KCNC4, KCNE4, KCNJ12, KCNJ18, KDELR2, KDELR3, KIAA0319L, KIAA1549, KIF11, KIF14, KIF18B, KIF20A, KIF20B,
KIF4A, KIF4B, KIFC1, KLF13, KLF2, KLF7, KLHDC8B, KLHL21, KLHL28, KNL1, KPNA2, KRT19, LBR, LDHA, LHFPL6, LIMS1, LMAN1, LMCD1, LMNB1, LMO4, LOXL2, LOXL3, LPGAT1, LPIN1, LPIN2,
LRATD1, LRP5, LRRC17, LRRC2, LRRC3, LRRC4, LRRC40, LTK, LURAP1L, LYNX1, LYNX1-SLURP2, LYPD6, LYPLA1, MAD2L1, MAEA, MAGED2, MAGEH1, MAGI1, MAGI2, MAML3, MAN2B2, MAP1LC3A, MAP4K4, MAP9, MAPK8IP1,
MAPKAP1, MBNL1, MCM7, MCRIP2, MCUR1, ME2, MED10, MED14, MED19, MELTF, METTL15, METTL15P1, METTL9, MFRP, MFSD2A, MFSD8, MGAT4B, MIOS, MKI67, MLLT11, MMP15, MMP17, MNMIP1, MOB4, MPZ,
MRPL1, MSC, MSX1, MTFR1, MTHFD2, MTM1, MTMR2, MTMR6, MTPN, MTSS1, MTURN, MYBL2, NAP1L3, NAPG, NAT14, NCAPG2, NDFIP2, NDRG4, NDST1, NDUFB5, NEGR1, NEIL1, NEK10, NEO1, NEU1,
NFASC, NIPSNAP2, NMD3, NNMT, NNT, NOCT, NPAS1, NPAS2, NPTXR, NR2F1, NRAS, NRG1, NTN4, NUAK1, NUDCD1, NUDT15, NUDT4, NUF2, NUSAP1, OLFM1, OLFML2B, OSTC, OXSR1, OXTR, P2RX4,
P2RX6, P4HA3, PALLD, PALS1, PANX1, PARP2, PARP9, PAWR, PBK, PCED1B, PCK2, PCLAF, PDCL, PDE7B, PDHX, PDK1, PEDS1, PEDS1-UBE2V1, PER2, PFDN6, PGAM1, PGAM4, PGPEP1, PGRMC2, PHACTR2,
PHGDH, PHLPP1, PHLPP2, PID1, PIGX, PIK3C2B, PIK3IP1, PIK3R1, PIMREG, PITHD1, PKMYT1, PLA2G4B, PLA2G4C, PLAC9, PLCD3, PLD6, PLEKHA1, PLEKHM1, PLEKHM2, PLK1, PLOD2, PLSCR1, PNPLA7, PNRC2, PODNL1,
PODXL, PODXL2, POLR1F, POLR2D, POSTN, POU2F2, PPARA, PPARG, PPME1, PPP1CB, PPP1R15A, PPP1R35, PRAF2, PRC1, PRDX6, PRKAR1A, PRKG2, PRPH2, PRR11, PRR5L, PRUNE2, PSAT1, PSG1, PSG3, PSG4,
PSG6, PSG7, PSG8, PSG9, PSRC1, PTBP3, PTPN14, PTTG1, PTTG2, PTTG3P, PXYLP1, PYCR1, PYGL, R3HDM4, RAB27A, RAB30, RAB5A, RAB6A, RAB6C, RAB6D, RAB9A, RABIF, RAC1, RAET1E, RAET1G,
RAET1L, RALA, RAP2C, RAPGEF1, RARRES2, RBAK, RBBP7, RBM34, RBMS3, RBPJ, RCHY1, RCN1, RDH5, REEP3, RENBP, RFC4, RFX2, RHOB, RMDN1, RMI2, RNF122, RNF13, RNF150, RNF167, RP2,
RPGRIP1L, RPL15, RPL22L1, RPL7L1, RRM2, RTN4, RUSC1, S1PR2, S1PR3, SCAMP1, SCG5, SCO1, SDC2, SDC3, SDK2, SEC13, SEC23A, SEC61B, SELENOI, SELENOP, SELENOT, SEMA3A, SERPINB7, SF3A1, SFXN1,
SGCD, SGPP1, SH2D5, SH3RF3, SHANK3, SHCBP1, SHMT2, SHQ1, SIAH2, SIKE1, SKA1, SKIC3, SKIL, SLC12A7, SLC17A9, SLC1A4, SLC1A5, SLC25A23, SLC25A29, SLC26A2, SLC27A1, SLC31A1, SLC35D2, SLC38A1, SLC38A5,
SLC39A14, SLC41A2, SLC43A1, SLC46A3, SLC4A8, SLC6A17, SLC6A6, SLC6A9, SLC7A11, SLC8A1, SLC9A7, SLFN11, SLFN13, SMARCA1, SMC2, SMC4, SMCR8, SMIM10L1, SMPD1, SNAPIN, SNRPD3, SNTA1, SNURF, SNX24, SNX29,
SNX29P2, SNX8, SOCS2, SOD3, SOS2, SPAG5, SPARC, SPC24, SPDL1, SPEG, SPHK1, SPOCD1, SPR, SPRY2, SPTBN4, SRA1, SRD5A1, SRPRA, SSH3, SSR3, ST3GAL5, STAP2, STARD10, STARD3NL, STARD4,
STAT1, STAT5A, STAT6, STC1, STEAP3, STK26, STRN3, STX2, STX3, STXBP6, SUMF1, SUMF2, SV2A, SYNE3, SYT15, SYT15B, SYTL2, TAB2, TACC3, TBX2, TCIM, TDG, TEF, TEX2, TFPI,
TFRC, TGFB1, TGFBI, TGFBR1, THBD, THBS1, THRA, THUMPD1, TIMM23, TIMM23B, TIMP3, TIPRL, TK1, TMED2, TMED3, TMED5, TMED7, TMED7-TICAM2, TMEM134, TMEM167A, TMEM192, TMEM204, TMEM229B, TMEM243, TMEM263,
TMEM47, TMEM9B, TMOD3, TMPO, TMX1, TMX3, TNC, TNFAIP2, TNFRSF10A, TNFRSF10B, TNFRSF10C, TNFRSF10D, TNFRSF11B, TNFRSF21, TNFSF4, TNKS2, TNS1, TOM1L1, TOP2A, TP53I11, TP53INP2, TPGS1, TPM1, TPX2, TRANK1,
TRIM59, TRIP13, TRIQK, TRO, TROAP, TSKU, TSLIG3A, TSPO, TSPYL2, TTC3, TTC39B, TTLL3, TUFT1, TVP23B, TVP23C, TVP23C-CDRT4, TXNDC17, TYMS, UBE2C, UBE2D2, UBE2E1, UBTD2, UBXN2A, UGCG, USP11,
VAMP7, VDAC1, VEGFA, VMP1, VPS4A, VPS4B, WARS1, WDR62, WEE1, WFDC1, WHRN, WNT5A, XAF1, XBP1, XPOT, XXYLT1, YAP1, YIF1A, YIF1B, YIPF5, ZBTB18, ZFTA, ZFYVE26, ZHX3, ZNF512B,
ZNF639, ZWINT

Gene list: PMC6715699-41467 2019 11785 MOESM4 ESM.xlsx-CSL KD-Genes Differentially Expressed Upon CSL Silencing AR
Study: PMC6715699
